# ductus arteriosus closure

Organism: Mus musculus
Source: Gene Ontology annotations
Aspect: biological process
Evidence codes: IEA electronic annotation; IMP mutant phenotype; ISO sequence orthology

The morphogenesis process in which the ductus arteriosus changes to no longer permit blood flow after birth. The ductus arteriosus is the shunt between the aorta and the pulmonary artery which allows blood to bypass the fetus' lungs.

Genes annotated directly (6):
- Stra6 (stimulated by retinoic acid gene 6): involved in, ISO
- Ptger4 (prostaglandin E receptor 4 (subtype EP4)): involved in, ISO
- Hpgd (hydroxyprostaglandin dehydrogenase 15 (NAD)): involved in, IMP PMID:11821873
- Myocd (myocardin): acts upstream of or within, IMP PMID:18188448
- Tfap2b (transcription factor AP-2 beta): involved in, IMP PMID:18635823; IMP PMID:21829553
- Foxf1 (forkhead box F1): involved in, IEA; ISO

Identifier: GO:0097070
Parent terms: is a artery morphogenesis
